CABAZITAXEL
Homo sapiens, Harmonizome dataset DGIdb Drug Targets 2026

Link: https://dgidb.org/results?searchType=drug&searchTerms=CABAZITAXEL
Set type: drug
Association: protein-drug associations by data aggregation and curation
Measurement: association by data aggregation

Genes (21):
- IGF2 (insulin like growth factor 2)
- CYP2C8 (cytochrome P450 family 2 subfamily C member 8)
- TUB (TUB bipartite transcription factor)
- TUBB1 (tubulin beta 1 class VI)
- CYP3A5 (cytochrome P450 family 3 subfamily A member 5)
- TUBA4A (tubulin alpha 4a)
- TUBB (tubulin beta class I)
- ABCB1 (ATP binding cassette subfamily B member 1)
- TUBB2B (tubulin beta 2B class IIb)
- TUBA3E (tubulin alpha 3e)
- TUBA3C (tubulin alpha 3c)
- TUBB4A (tubulin beta 4A class IVa)
- TUBB3 (tubulin beta 3 class III)
- TUBB6 (tubulin beta 6 class V)
- TUBB8 (tubulin beta 8 class VIII)
- TUBA1B (tubulin alpha 1b)
- TUBA1C (tubulin alpha 1c)
- TUBB4B (tubulin beta 4B class IVb)
- TUBA1A (tubulin alpha 1a)
- TUBB2A (tubulin beta 2A class IIa)
- CYP3A4 (cytochrome P450 family 3 subfamily A member 4)
